Organism: Mus musculus
Source: Gene Ontology annotations
Aspect: biological process
Evidence codes: IEA electronic annotation; IGI genetic interaction; IMP mutant phenotype; ISO sequence orthology

Genes annotated directly (5):
- Ctnnb1 (catenin beta 1): acts upstream of or within, IMP PMID:11371349; IGI with Eda (results in formation of skin) PMID:19619491
- Eda (ectodysplasin-A): acts upstream of or within, IGI with Ctnnb1 (results in formation of skin) PMID:19619491
- Gnas (GNAS complex locus): involved in, ISO
- Hdac1 (histone deacetylase 1): involved in, IGI with Hdac2 PMID:21093383; IEA
- Hdac2 (histone deacetylase 2): involved in, IGI with Hdac1 PMID:21093383; IEA

GO term: hair follicle placode formation
The developmental process in which a hair placode forms. An hair follicle placode is a thickening of the ectoderm that will give rise to the hair follicle bud.
Identifier: GO:0060789
Parent terms: is a ectodermal placode formation; part of hair follicle development
